Set: regulation of Cdc42 protein signal transduction
Species: Homo sapiens
Database: Harmonizome dataset GO Biological Process Annotations 2023
Description: Any process that modulates the frequency, rate or extent of Cdc42 protein signal transduction. (Gene Ontology, GO_0032489)
Link: http://amigo.geneontology.org/amigo/term/GO_0032489
Set type: biological process
Association: gene-biological process associations from curated gene annotations
Measurement: association by literature curation

Genes (8):
- ABCA1 (ATP binding cassette subfamily A member 1)
- ABL1 (ABL proto-oncogene 1, non-receptor tyrosine kinase)
- APOA1 (apolipoprotein A1)
- APOC3 (apolipoprotein C3)
- APOE (apolipoprotein E)
- NELL1 (neural EGFL like 1)
- RALBP1 (ralA binding protein 1)
- RIT2 (Ras like without CAAX 2)
